Cognitive changes
Homo sapiens, DisGeNET, all sources

UMLS: C1392786
Class: Mental or Behavioral Dysfunction

Score 0.1 to 0.3 (1):
- APOE (apolipoprotein E)

Score below 0.1, mostly text-mined (49):
- MAPT (microtubule associated protein tau)
- APP (amyloid beta precursor protein)
- BDNF (brain derived neurotrophic factor)
- COMT (catechol-O-methyltransferase)
- LRP2 (LDL receptor related protein 2)
- SOD1 (superoxide dismutase 1)
- TOMM40 (translocase of outer mitochondrial membrane 40)
- FTO (FTO alpha-ketoglutarate dependent dioxygenase)
- C9orf72 (C9orf72-SMCR8 complex subunit)
- AGTR1 (angiotensin II receptor type 1)
- APOC3 (apolipoprotein C3)
- ATM (ATM serine/threonine kinase)
- CDKN1A (cyclin dependent kinase inhibitor 1A)
- CETP (cholesteryl ester transfer protein)
- CHI3L1 (chitinase 3 like 1)
- CRP (C-reactive protein)
- CTNND2 (catenin delta 2)
- ACE (angiotensin I converting enzyme)
- MTOR (mechanistic target of rapamycin kinase)
- GNAQ (G protein subunit alpha q)
- GRN (granulin precursor)
- HSD11B1 (hydroxysteroid 11-beta dehydrogenase 1)
- HTR2A (5-hydroxytryptamine receptor 2A)
- IGF1 (insulin like growth factor 1)
- IGF2 (insulin like growth factor 2)
- IGFALS (insulin like growth factor binding protein acid labile subunit)
- IGFBP2 (insulin like growth factor binding protein 2)
- IRS1 (insulin receptor substrate 1)
- LIFR (LIF receptor subunit alpha)
- MOG (myelin oligodendrocyte glycoprotein)
- MTHFR (methylenetetrahydrofolate reductase)
- NEFL (neurofilament light chain)
- NPPA (natriuretic peptide A)
- PLXNA2 (plexin A2)
- SORT1 (sortilin 1)
- SORL1 (sortilin related receptor 1)
- SPAST (spastin)
- VDR (vitamin D receptor)
- WRN (WRN RecQ like helicase)
- SLC33A1 (solute carrier family 33 member 1)
- KL (klotho)
- AKAP6 (A-kinase anchoring protein 6)
- NRG3 (neuregulin 3)
- WASF3 (WASP family member 3)
- PNPLA6 (patatin like domain 6, lysophospholipase)
- SMUG1 (single-strand-selective monofunctional uracil-DNA glycosylase 1)
- CHMP2B (charged multivesicular body protein 2B)
- DISC1 (DISC1 scaffold protein)
- PGR-AS1 (PGR antisense RNA 1)
